Blastoma
Homo sapiens, Enrichr library Rare Diseases AutoRIF Gene Lists

Set type: genes associated with a disease
Resource: https://amp.pharm.mssm.edu/geneshot/

Genes (141):
- GAN (gigaxonin)
- SMARCA4 (SWI/SNF related BAF chromatin remodeling complex subunit ATPase 4)
- POR (cytochrome p450 oxidoreductase)
- UBQLN1 (ubiquilin 1)
- PTEN (phosphatase and tensin homolog)
- PTPN1 (protein tyrosine phosphatase non-receptor type 1)
- EPCAM (epithelial cell adhesion molecule)
- ASCL1 (achaete-scute family bHLH transcription factor 1)
- NF1 (neurofibromin 1)
- NRAS (NRAS proto-oncogene, GTPase)
- TTF1 (transcription termination factor 1)
- DROSHA (drosha ribonuclease III)
- GSK3B (glycogen synthase kinase 3 beta)
- LGALS3 (galectin 3)
- KLF4 (KLF transcription factor 4)
- LPAR4 (lysophosphatidic acid receptor 4)
- MKI67 (marker of proliferation Ki-67)
- KRAS (KRas proto-oncogene, GTPase)
- PKHD1 (PKHD1 ciliary IPT domain containing fibrocystin/polyductin)
- CAD (carbamoyl-phosphate synthetase 2, aspartate transcarbamylase, and dihydroorotase)
- CCND1 (cyclin D1)
- HDC (histidine decarboxylase)
- WT1 (WT1 transcription factor)
- STRAP (serine/threonine kinase receptor associated protein)
- CD274 (CD274 molecule)
- TP63 (tumor protein p63)
- CTNNB1 (catenin beta 1)
- ALK (ALK receptor tyrosine kinase)
- MYOD1 (myogenic differentiation 1)
- CDKN1A (cyclin dependent kinase inhibitor 1A)
- SOS1 (SOS Ras/Rac guanine nucleotide exchange factor 1)
- PRC1 (protein regulator of cytokinesis 1)
- SOX2 (SRY-box transcription factor 2)
- BRCA1 (BRCA1 DNA repair associated)
- CD68 (CD68 molecule)
- RET (ret proto-oncogene)
- CDK4 (cyclin dependent kinase 4)
- VIP (vasoactive intestinal peptide)
- MSC (musculin)
- KRT7 (keratin 7)
- GATA6 (GATA binding protein 6)
- BMI1 (BMI1 proto-oncogene, polycomb ring finger)
- PML (PML nuclear body scaffold)
- GFAP (glial fibrillary acidic protein)
- AMT (aminomethyltransferase)
- HCCS (holocytochrome c synthase)
- IRF4 (interferon regulatory factor 4)
- PKD2 (polycystin 2, transient receptor potential cation channel)
- FGFR2 (fibroblast growth factor receptor 2)
- A2M (alpha-2-macroglobulin)
- HNF4A (hepatocyte nuclear factor 4 alpha)
- CD19 (CD19 molecule)
- TARBP2 (TARBP2 subunit of RISC loading complex)
- SF3B1 (splicing factor 3b subunit 1)
- PCNA (proliferating cell nuclear antigen)
- EGFR (epidermal growth factor receptor)
- VEGFC (vascular endothelial growth factor C)
- SHH (sonic hedgehog signaling molecule)
- CPM (carboxypeptidase M)
- POMC (proopiomelanocortin)
- PRKN (parkin RBR E3 ubiquitin protein ligase)
- RAN (RAN, member RAS oncogene family)
- ETV6 (ETS variant transcription factor 6)
- POLE (DNA polymerase epsilon, catalytic subunit)
- CGA (glycoprotein hormones, alpha polypeptide)
- CEACAM5 (CEA cell adhesion molecule 5)
- PAX8 (paired box 8)
- DCC (DCC netrin 1 receptor)
- BCR (BCR activator of RhoGEF and GTPase)
- SMARCB1 (SWI/SNF related BAF chromatin remodeling complex subunit B1)
- NODAL (nodal growth differentiation factor)
- FGF9 (fibroblast growth factor 9)
- MIB1 (MIB E3 ubiquitin protein ligase 1)
- FH (fumarate hydratase)
- CD44 (CD44 molecule (IN blood group))
- MTOR (mechanistic target of rapamycin kinase)
- APC (APC regulator of Wnt signaling pathway)
- CD2 (CD2 molecule)
- SS18 (SS18 subunit of BAF chromatin remodeling complex)
- ERBB4 (erb-b2 receptor tyrosine kinase 4)
- FGFR4 (fibroblast growth factor receptor 4)
- SMS (spermine synthase)
- CD34 (CD34 molecule)
- ABO (ABO, alpha 1-3-N-acetylgalactosaminyltransferase and alpha 1-3-galactosyltransferase)
- LAT (linker for activation of T cells)
- ERCC1 (ERCC excision repair 1, endonuclease non-catalytic subunit)
- HP (haptoglobin)
- SLC7A5 (solute carrier family 7 member 5)
- IGF2 (insulin like growth factor 2)
- BRD4 (bromodomain containing 4)
- XPO5 (exportin 5)
- IGF1R (insulin like growth factor 1 receptor)
- SRI (sorcin)
- FAU (FAU ubiquitin like and ribosomal protein S30 fusion)
- MDM2 (MDM2 proto-oncogene)
- YY1 (YY1 transcription factor)
- NANOG (Nanog homeobox)
- MSN (moesin)
- TF (transferrin)
- NKX2-1 (NK2 homeobox 1)
- BAD (BCL2 associated agonist of cell death)
- BRAF (B-Raf proto-oncogene, serine/threonine kinase)
- NTRK3 (neurotrophic receptor tyrosine kinase 3)
- NFKB1 (nuclear factor kappa B subunit 1)
- MYC (MYC proto-oncogene, bHLH transcription factor)
- EFS (embryonal Fyn-associated substrate)
- PIP (prolactin induced protein)
- MAL (mal, T cell differentiation protein (MAL blood group))
- FGF10 (fibroblast growth factor 10)
- CHIA (chitinase acidic)
- GPC3 (glypican 3)
- DICER1 (dicer 1, ribonuclease III)
- CD99 (CD99 molecule (Xg blood group))
- AFP (alpha fetoprotein)
- ACR (acrosin)
- CYP27A1 (cytochrome P450 family 27 subfamily A member 1)
- WTAP (WT1 associated protein)
- CD74 (CD74 molecule)
- PIK3CA (phosphatidylinositol-4,5-bisphosphate 3-kinase catalytic subunit alpha)
- MLX (MAX dimerization protein MLX)
- GAL (galanin and GMAP prepropeptide)
- EML4 (EMAP like 4)
- MYCN (MYCN proto-oncogene, bHLH transcription factor)
- SALL4 (spalt like transcription factor 4)
- MGMT (O-6-methylguanine-DNA methyltransferase)
- MBP (myelin basic protein)
- TP53 (tumor protein p53)
- PAX5 (paired box 5)
- ACE (angiotensin I converting enzyme)
- CD38 (CD38 molecule)
- MCRS1 (microspherule protein 1)
- BRCA2 (BRCA2 DNA repair associated)
- ROS1 (ROS proto-oncogene 1, receptor tyrosine kinase)
- NOTCH1 (notch receptor 1)
- KIT (KIT proto-oncogene, receptor tyrosine kinase)
- CASP3 (caspase 3)
- TERT (telomerase reverse transcriptase)
- RAF1 (Raf-1 proto-oncogene, serine/threonine kinase)
- KRT20 (keratin 20)
- PRPF31 (pre-mRNA processing factor 31)
- TDG (thymine DNA glycosylase)
